# phosphotransferase activity, alcohol group as acceptor

Organism: Candidozyma auris
Source: Gene Ontology annotations
Aspect: molecular function
Evidence codes: IEA electronic annotation

Catalysis of the transfer of a phosphorus-containing group from one compound (donor) to an alcohol group (acceptor).

Genes annotated directly: enables, IEA (26):
B9J08_000994, B9J08_001455, B9J08_002566, B9J08_003836, B9J08_004380, B9J08_004440, B9J08_005226, CJI97_000474, CJI97_001013, CJI97_001023, CJI97_001150, CJI97_001468, CJI97_001531, CJI97_002111, CJI97_002376, CJI97_002490, CJI97_003186, CJI97_003278, CJI97_003837, CJI97_003909, CJI97_004443, CJI97_004504, CJI97_005171, CJI97_005308, CJI97_005489,
CJI97_005606

Further genes annotated to more specific terms (236):
B9J08_000028, B9J08_000103, B9J08_000114, B9J08_000171, B9J08_000248, B9J08_000285, B9J08_000288, B9J08_000291, B9J08_000340, B9J08_000432, B9J08_000458, B9J08_000508, B9J08_000524, B9J08_000549, B9J08_000552, B9J08_000596, B9J08_000689, B9J08_000729, B9J08_000735, B9J08_000753, B9J08_000822, B9J08_000881, B9J08_000954, B9J08_000984, B9J08_001131,
B9J08_001138, B9J08_001348, B9J08_001493, B9J08_001611, B9J08_001619, B9J08_001726, B9J08_001824, B9J08_001827, B9J08_001911, B9J08_001959, B9J08_002053, B9J08_002060, B9J08_002150, B9J08_002181, B9J08_002358, B9J08_002445, B9J08_002487, B9J08_002496, B9J08_002497, B9J08_002544, B9J08_002611, B9J08_002634, B9J08_002792, B9J08_002829, B9J08_002896,
B9J08_002940, B9J08_002993, B9J08_003132, B9J08_003324, B9J08_003355, B9J08_003356, B9J08_003376, B9J08_003441, B9J08_003453, B9J08_003604, B9J08_003726, B9J08_003732, B9J08_003735, B9J08_003736, B9J08_003764, B9J08_003792, B9J08_003817, B9J08_003822, B9J08_003943, B9J08_004028, B9J08_004029, B9J08_004116, B9J08_004142, B9J08_004227, B9J08_004340,
B9J08_004369, B9J08_004406, B9J08_004522, B9J08_004639, B9J08_004652, B9J08_004675, B9J08_004748, B9J08_004923, B9J08_004977, B9J08_005003, B9J08_005013, B9J08_005073, B9J08_005216, B9J08_005249, B9J08_005280, B9J08_005300, B9J08_005330, B9J08_005331, B9J08_005378, B9J08_005396, B9J08_005412, B9J08_005433, B9J08_005457, B9J08_005567, CJI97_000035,
CJI97_000108, CJI97_000119, CJI97_000173, CJI97_000249, CJI97_000286, CJI97_000289, CJI97_000291, CJI97_000292, CJI97_000324, CJI97_000340, CJI97_000432, CJI97_000458, CJI97_000509, CJI97_000526, CJI97_000551, CJI97_000554, CJI97_000598, CJI97_000730, CJI97_000736, CJI97_000754, CJI97_000840, CJI97_000899, CJI97_000973, CJI97_001003, CJI97_001111,
CJI97_001157, CJI97_001200, CJI97_001230, CJI97_001236, CJI97_001256, CJI97_001401, CJI97_001475, CJI97_001548, CJI97_001631, CJI97_001691, CJI97_001699, CJI97_001944, CJI97_001989, CJI97_002030, CJI97_002040, CJI97_002041, CJI97_002089, CJI97_002144, CJI97_002244, CJI97_002251, CJI97_002316, CJI97_002387, CJI97_002485, CJI97_002488, CJI97_002572,
CJI97_002636, CJI97_002665, CJI97_002687, CJI97_002715, CJI97_002734, CJI97_002843, CJI97_002847, CJI97_002884, CJI97_002905, CJI97_002952, CJI97_002964, CJI97_002970, CJI97_002999, CJI97_003013, CJI97_003018, CJI97_003048, CJI97_003064, CJI97_003066, CJI97_003163, CJI97_003204, CJI97_003356, CJI97_003430, CJI97_003431, CJI97_003451, CJI97_003499,
CJI97_003515, CJI97_003527, CJI97_003677, CJI97_003705, CJI97_003740, CJI97_003800, CJI97_003806, CJI97_003809, CJI97_003810, CJI97_003836, CJI97_003864, CJI97_003895, CJI97_003902, CJI97_003994, CJI97_003995, CJI97_003996, CJI97_004079, CJI97_004101, CJI97_004179, CJI97_004205, CJI97_004371, CJI97_004399, CJI97_004403, CJI97_004432, CJI97_004586,
CJI97_004667, CJI97_004704, CJI97_004777, CJI97_004800, CJI97_004813, CJI97_004930, CJI97_004971, CJI97_005007, CJI97_005012, CJI97_005060, CJI97_005086, CJI97_005096, CJI97_005158, CJI97_005298, CJI97_005311, CJI97_005331, CJI97_005364, CJI97_005384, CJI97_005413, CJI97_005414, CJI97_005461, CJI97_005464, CJI97_005479, CJI97_005495, CJI97_005516,
CJI97_005617, CJI97_005632, CJI97_005640, CJI97_005641, ELM1, HRR25, MEC1, MKC1, RAD53, TPK1, TPK2

Identifier: GO:0016773
Parent terms: is a transferase activity, transferring phosphorus-containing groups
Child terms with annotated genes: NAD+ kinase activity (3); adenylylsulfate kinase activity (1); dephospho-CoA kinase activity (2); ATP-dependent diacylglycerol kinase activity (3); glycerol kinase activity (1); glycerone kinase activity (1); hexokinase activity (2); homoserine kinase activity (1); hydroxyethylthiazole kinase activity (1); mevalonate kinase activity (1); pantothenate kinase activity (1); protein kinase activity (201); pyruvate kinase activity (1); ribokinase activity (2); phosphofructokinase activity (9); pyridoxal kinase activity (4); riboflavin kinase activity (1); nucleoside kinase activity (3); LPPG:FO 2-phospho-L-lactate transferase activity (1); polynucleotide 5'-hydroxyl-kinase activity (1); inositol trisphosphate kinase activity (2); phosphatidylinositol kinase activity (2)
